Kinome_768
Homo sapiens, DSigDB

Evidence: kinase inhibitor profiling, Roche panel

Targets (6):
- CSF1R (colony stimulating factor 1 receptor): Ki 1.99526 nM
- FLT1 (fms related receptor tyrosine kinase 1): Ki 0.630957 nM
- FLT3 (fms related receptor tyrosine kinase 3): Ki 1.0 nM
- FLT4 (fms related receptor tyrosine kinase 4): Ki 3.16228 nM
- KDR (kinase insert domain receptor): Ki 3.16228 nM
- KIT (KIT proto-oncogene, receptor tyrosine kinase): Ki 0.794328 nM
